Transcription factor: ZNF708 (zinc finger protein 708)
Species: Homo sapiens
Database: ChEA3 tissue library, liver
Content: genes co-expressed with the factor in samples of this tissue

Co-expressed genes (300):
SMAD2, ZNF431, ARID2, MBD5, ZNF43, ANKRD36, USP33, ATAD2B, ZNF714, HELB, VPS13B, KMT2C, LCOR, ATF7IP, TET2, THUMPD1, RAPGEF6, ZNF519, LNPEP, CEP135, SMG1P5, ZNF91, SHPRH, LRBA, BRWD1,
RICTOR, AGO3, NSD3, KPNA5, REV3L, KRABD5, PHC3, BDP1, ZNF678, MED13L, ZNF549, TMEM182, ZNF829, AFG2A, ZNF141, CHD9, ZNF551, RC3H1, NIPBL, ZNF737, ZNF382, USP34, MIPOL1, ZNF260, PPP1R12A,
DCAF16, RPAP2, KAT6A, ZNF585A, FAM13B, ZNF571, SFT2D2, ZSCAN30, BIRC6, CCDC144BP, FER, ZNF850, SENP7, INO80D, ZNF8, ZNF736, GPATCH2L, DDHD1, CENPC, FSIP2, SENP6, ORC4, ZNF430, ASTN2, ZNF101,
NOPCHAP1, ZNF347, MDM4, PEAK1, ATRX, ZNF766, MED28, CLASP2, NPAT, ZNF440, ATP9B, PDS5B, FRYL, ZNF445, USP37, CHD1, CEP68, ZNF207, ZNF611, ZNF254, ZNF793, KMT2E, ZNF701, KIAA1328, ZNF292,
MATR3, LATS1, INTU, TBC1D8B, KMT2A, DMTF1, SSBP2, MTF2, ARID1B, ALMS1, BPTF, ZNF808, SMC5, PIK3C3, ANKRD36C, ZNF724, PCNX4, ODF2L, ICE2, ZNF460, PPIP5K2, XRCC2, FAM228B, MMS22L, ZNF107,
REST, VPS13C, ZNF480, ATM, CTDSPL2, ZNF548, CSPG4P12, SETD2, DNAJB14, TYW5, ZNF234, SCAF11, KDM5A, RBM12B, ZNF586, TBCK, FAM241A, CFLAR, EPB41L4A, GK5, TMEM67, RP11-849H4.2, MAP3K1, ABRAXAS1, ZNF626,
RO60, SANBR, ZNF264, CEP97, PCM1, ANKRD36B, ZNF154, ZNF543, AL023806.1, STK4, CNOT2, ZNF891, MED13, APC, COA1, ZEB2, ZNF721, ZNF562, HTN1, HAUS3, USP49, FAM227A, PUS7L, GIGYF2, RPS6KB1,
SMG1, ASH1L, CYB5R4, BCAS4, GPBP1, ZNF506, ZNF493, ZNF273, ZNF235, FRK, ZNF426, RP11-619A10.1, PRDM2, ZNF417, TBC1D32, ZNF37BP, ADAMTSL3, DNAH14, ZNF121, ERCC6L2, ZNF253, FNIP1, RIF1, EIF4E, EDRF1,
CDC14A, SMCHD1, ZNF225, GAB1, ZNF555, ZNF621, RPS6KA5, ZNF594, HTN3, SCAF8, TTC21B, GCC2, ZNF675, CCDC66, MLANA, ESCO1, USP8, AQR, KIR3DX1, BLTP1, POFUT3, CTD-2554C21.2, ZFC3H1, NEDD4, ZNF772,
SP4, LCORL, TAF1, PWWP2A, ZNF85, MCPH1, RP11-9J18.1, RANBP2, CCP110, DDX50P1, SETX, MRTFB, PCDHA4, ZGRF1, CPSF6, NKTR, RP11-393I2.2, SMG1P4, RSRC2, CREB1, RESF1, WDFY3, NFAT5, UBR1, BRWD3,
ZNF649, RP11-307A17.2, CDKL5, DMXL1, RFX3, BAZ2B, CHD2, MCM9, ELF2, ZNF117, NF1, CRACR2A, ZNF529, HERC1, LA16C-431H6.6, ZNF407, ERBIN, AGO2, TEX10, RBM28, NEK1, HIPK1, MCTP2, VAV3, SMG1P3,
POU5F2, ZBTB35, PHIP, KNOP1P2, ZNF136, SREK1, ZMYM4, MORC3, ZNF568, ZFP82, ZSCAN12, LRRC57, ZNF28, ZNF439, GNAI3, UBN2, OMG, ZNF257, ZNF484, KRT18P31, SLF2, SENP5, ANKRD17, TRIM33, BLOC1S6
